Organism: Mus musculus
Source: Enrichr library KOMP2 Mouse Phenotypes 2022
Set type: genes associated with a phenotype
Resource: https://www.mousephenotype.org/

Genes (214):
Slc16a2 Capn12 Ppp1r35 Phkb Macrod1 Rnf10 Cyb561a3 Prc1 Aspa Gmnn Pard3b Aspn Aif1 Ppfibp2 Uap1 Lcp2 Klhl22 Spryd3 Arvcf Agbl1 Arrdc1 Sspn Ilk Apoc4 Cdkn2a
Katnal1 Aoc1 Ap4e1 Csnk1g2 Msh5 Fbp2 Fam135a Lama1 Sgo1 Septin14 Myo10 Arf3 Sparc Dhx15 Gsta4 Bclaf1 Ldah Oard1 Ubash3a Dner Angptl1 Nub1 Setmar Hnf4a Pkd1l2
Syce1 Trmt10a Sgip1 Jmjd6 Cenpo Cenpe Hmbs Bzw2 Fitm2 Prmt8 Anapc1 Fam217b Rxfp2 Gdi2 Uqcrb Ik Rab35 Secisbp2l Aldh2 Cdca5 Arid3a Arhgef4 Prkab1 Ndfip2 Hnrnpc
Btbd7 Bbs7 Wdsub1 P2rx7 Far2 Col18a1 Abcg8 Gpsm2 Oplah Sarnp Kdm8 Fdx1 Dbr1 Osbpl8 Ngdn Bms1 Arrb2 Top2a Gzf1 Cpa2 Aldh1l1 Bcorl1 E2f3 Vsig8 Olfml2b
Traf7 Zbtb4 Ube3b C7 Slc44a3 Bex2 Npm3 Ggps1 Siva1 Dctn5 Ndufa8 Cyp7a1 Cstf3 Camsap3 Pkig Cdkal1 Krt80 Cep135 Thsd7a Agap1 Ptpn20 Galk2 Dnase1l2 Sdc2 Rad1
Hip1r Prpf39 Bmp2k Lsm1 Pnmt Nfatc3 Trim13 Slfn14 Ell2 Apmap Kif20a Vps13b Rnf168 Hagh Tmem116 Map3k7 Fabp3 Nutf2 Epc2 Rcn1 Vps4a Fam216a Hipk2 Mau2 Slc25a15
Acadsb Sh3rf3 Klk13 Mrpl51 Rnf157 Mtmr3 Acsl5 Cth Ppat Pcgf1 Myoz1 Zbtb24 Fam162a Med20 Mettl5 Lpo Slc2a5 Ucp1 Raf1 Tbce Cog3 Dpp9 Klhl5 Trim45 Ipo11
Gfpt2 Zfyve26 Tex2 Eif4g2 Xbp1 Hsd17b1 Tbc1d4 Etfdh Bpifb1 Trip13 Pdhx Miga1 Lss Klkb1 Hsf4 Cystm1 Tmem150b Pibf1 Slc20a2 Cant1 Pcdh12 Mipol1 Kansl1l Cotl1 Ivd
Plekha5 Gtpbp10 Herc1 Cep43 Mcm4 Pla2g10 Nr1d2 Rab39b Cdk5rap3 Hmbox1 Plac8 Cyba Sptlc3 Supt7l

Gene set: Abnormal Lens Morphology (MP:0001303)
